Organism: Homo sapiens
Source: Harmonizome dataset CCLE Cell Line Gene CNV Profiles
Set type: cell line
Association: gene-cell line associations by copy number variation of gene across cell lines
Measurement: copy number variation by microarray

High copy number (1494):
MIR193A, ZNF626, MIR4724, MIR4725, UTP6, MIR365B, COPRS, ZNF14, RAB11FIP4, ACTR3BP5, LINC00999, HSD17B7P2, SEPTIN7P9, SNCA-AS1, SNCA, KIF21B, ASCL5, CACNA1S, ZNF37A, ZNF33A, LOC100129055, ZNF430, ZNF85, LOC1720, SHB,
FRMPD1, DCAF10, FAM201A, ANKRD18A, ALDH1B1, IGFBPL1, FAM95C, SLC25A51, EXOSC3, TRMT10B, ZNF493, ZNF708, ZNF738, ZNF714, TRIO, GPKOW, PRAF2, WDR45, FRMPD4, TFE3, CCDC120, GRIPAP1, KCND1, OTUD5, INAVA,
GPR25, CAMSAP2, MMRN1, ZNF25, UBAP1, SNORD121A, UBE2R2, DCAF12, UBAP2, RAB18, PTCHD3, ZNF675, ZNF101, SYP, PLP2, PRICKLE3, MAGIX, ZNF737, TFPI, PORCN, SLC38A5, FTSJ1, KIF5B, ZNF431, CNTNAP3,
CADM1, ZNF81, SPANXN5, XAGE5, XAGE3, ZNF182, PQBP1, TIMM17B, ERAS, GSPT2, PIM2, SLC35A2, PCSK1N, ZNF33BP1, MTRNR2L7, ZNF248, PARD3, RGN, MKX, LOC641367, ZNF100, ARHGAP12, ZNF438, MYORG, KIF24,
NUDT2, TSPY8, TSPY1, FAM197Y2, FAM197Y5, TSPY4, TSPY3, SPMIP6, ENHO, DNAI1, FAM219A, ZNF826P, MIR1270, ZNF486, EBP, WDR13, GLOD5, TBC1D25, WAS, RBM3, SUV39H1, HDAC6, SSX5, SSX3, GATA1,
LINC00200, IDI1, IDI2-AS1, IDI2, GTPBP4, WDR37, CUL2, CREM, ZEB1-AS1, ZNF429, ING4, PIANP, ACRBP, NOP2, LPAR5, CHD4, SCARNA11, COPS7A, LINC00664, GAGE12C, GAGE1, GAGE5, GAGE4, GAGE6, GAGE13,
GAGE8, PAGE1, FOXP3, PPP1R3F, SSX7, SSX8P, GAGE7, DGKK, UXT, NUDT10, NUDT11, MAGED1, GAGE12H, GAGE12I, GAGE12J, GAGE12B, GAGE12D, GAGE12E, GAGE12F, GAGE12G, UXT-AS1, GAGE2D, GAGE2E, GAGE2A, GAGE2B,
GAGE2C, ZNF630, CXXC1P1, CCDC22, MLF2, ZNF681, RPSA2, ADARB2-AS1, RBM10, NDUFB11, UBA1, INE1, USP11, CDK16, ZNF157, SNORA11C, TIMP1, MIR4769, ARAF, JADE3, ZNF41, ODAD2, EPC1, ZNF43, RGS2,
ADARB2, TTTY11, RBMY1A3P, TTTY18, TTTY19, DCTN3, RPP25L, SPATA31F1, CCL21, GALT, SIGMAR1, ARID3C, CCL19, CCL27, IL11RA, CNTFR-AS1, CNTFR, MIR1278, GLRX2, RBMY3AP, RGS13, RGS1, CACNA1F, TTTY20, CALCRL,
HSP90AB4P, MINDY2, SLTM, SSX1, BRINP3, ZNF384, CFP, PAGE4, ELK1, CCNB3, AKAP4, BMP15, ZXDB, SYN1, TSPYL2, GPR173, RO60, UCHL5, ZNF280D, RGS21, ZNF728, MIR1272, RBPMS2, PIF1, PLEKHO2,
LRP1B, GCNT3, GTF2A2, BNIP2, ALDH1A2, AQP9, RNF111, IGDCC3, PDCD7, UBAP1L, CLPX, KBTBD13, SPG21, ANKDD1A, CILP, OMG, EVI2B, MTFMT, RASL12, SLC51B, MIR2116, LDHAL6B, ZEB1, MIR502, RIBC1,
MIR188, MIR501, POU3F4, HSD17B10, MIR532, MIR362, KDM5C, USP27X-DT, SMC1A, USP27X, MIR500A, MIR500B, MIR660, CXorf58, APOO, PRDX4, ZXDA, UQCRBP1, GJA5, ADAM10, RGS18, MNS1, TEX9, LOC145783, NOX4,
TRIM64B, C2CD4A, C2CD4B, CNTN4-AS2, FOXB1, OAZ2, PCLAF, TRIP4, CCNB2, ZNF609, UBTFL1, SAMSN1, SAMSN1-AS1, LOC388813, TRNT1, CRBN, ZSWIM2, IL5RA, LOC145837, MIR629, TLE3, LINC00593, EVI2A, PDIA3P1, CHD1L,
RPLP1, KIF23, PARP16, EWSAT1, MYO1E, B3GALT2, RFX7, IGDCC4, SSX6P, CLCN5, FAAH2, ZNF98, PCDH19, IQSEC2, SHROOM4, KLHL15, FAM120C, ACOT9, SAT1, FOXR2, RRAGB, MIRLET7F2, MIR98, HUWE1, PAQR5,
MIR4511, NAALAD2, CHORDC1, PDE1A, NCKAP1, ZC3H15, DNAJC10, FRZB, NUP35, DUSP19, FOLH1B, TRIM77, MGC15885, LIPC, MIR190A, HLA-A, GOLGA2P9, TSHZ3, LACTB, RPS27L, VPS13C, RSL24D1, PRKAB2, FAM171B, ACP6,
BCL9, CNTN4, PI15, ANP32A-IT1, MIR4312, ZNF729, CRISPLD1, RAB11A, ITGAV, CORO2B, LINC00624, FMO5, POLR2M, TERF1, SBSPON, SPESP1, TCF12, NEDD4, SLC10A2, UBE2W, LY96, TMEM70, ELOC, STAU2-AS1, RPL7,
RDH10, LINC00926, MYZAP, GCOM1, SNAPC5, SCARNA14, DIS3L, TIPIN, PPIB, SNX22, MAP2K1, SNX1, HCG9, HNF4G, GLCE, LOC554223, HCG4, SNORD32B, OR2H2, LINC01015, HLA-G, HLA-F-AS1, IFITM4P, USP51, MAGEH1,
MIR4536-1, UBD, GABBR1, HLA-F, MOG, ZFP57, WNK3, ANKRD30A, MIR628, PIERCE2, INTS14, ZNF724, SLC24A1, DENND4A, DNAAF4, HLA-L, TRIM26, TRIM40, TRIM10, TRIM15, TRIM31, APH1B, CA12, USP3-AS1, FBXL22,
NF1, RAB8B, ZNF99, FEM1B, ITGA11, C15orf61, IQCH-AS1, IQCH, TLN2, POLR1HASP, HLA-J, RNF39, POLR1H, PPP1R11, ZNF492, TPM1, KIF21A, MIR4311, JPH1, GDAP1, MIR5681A, MIR5681B, FLJ39080, MIR2052, SLC2A13,
ANP32A, LOC100130301, PIGB, CELF6, CCPG1, PKM, PARP6, SENP8, TRIM49C, GRAMD2A, HCG4B, CIAO2A, DNAAF4-CCPG1, ZNF676, DPP8, CGNL1, STAU2, DAPK2, MEGF11, CSNK1G1, NR2E3, PHF8, UBQLN2, VCF2, PAGE5,
MTRNR2L10, PAGE3, LARP6, THAP10, MDC1, NRM, PPP1R18, TUBB, HCG18, HCG17, LOC440704, PYGO1, PRTG, USP3, CALML4, AP4E1, DCAF13P3, SKOR1, MIR1266, BCL2L10, GNB5, REDIC1, ABCD2, CLN6, TSPAN3,
RAB27A, ZNF208, ICE2, SPIN2B, SPIN2A, FLOT1, IER3, OR11H2, MYO9A, KLF8, TSR2, ITIH6, FGD1, PFKFB1, SNORA11, MAGED2, TRO, PAGE2B, GLDN, TRIM39-RPP21, TRIM39, RPP21, LRRK2, PIAS1, MAP2K5,
LEO1, LYSMD2, MYO5C, TMOD2, TMOD3, MAPK6, HLA-E, C6orf136, DHX16, MIR877, ATAT1, ABCF1, PPP1R10, GNL1, MRPS18B, PRR3, LINC00597, HERC1, SCG3, DMXL2, PSTPIP1, MIR4713, TIPE3, CYP19A1, SPIN3,
ONECUT1, GNL3L, ALAS2, APEX2, PAGE2, OR4K1, GABPB1-IT1, MIR4712, GABPB1-AS1, OR4K5, GABPB1, OR4M1, OR4Q3, OR4K2, OR4N2, ANXA2, MCTP2, ATP13A3, GP5, CPN2, LRRC15, LINC00887, HES1, USP8, PTPRC,
ARPP19, NR2F2, MIR1469, RCN2, ATOSA, HACD3, CT62, LRRC49, MYO5A, COLEC12, ALG10B, NTAN1, ZNF281, WDR72, SPATA8, SPPL2A, TRPM7, HLA-H, MIR181B1, MIR181A1, USP50, PDZRN4, TTC23L, RAD1, DNAJC21,
BRIX1, AGXT2, CCNQP1, LINC00862, LOC647323, DPPA2P3, CYLC1, ARSL, DDX59, KIF14, RRN3, APOA5, LOC389906, UNC13C, OPA1-AS1, PRLR, RAI14, CCNY, ARSD, ARSH, NBDY, BACE1-AS, BACE1, PEAK1, ZNF257,
SIK3-IT1, CEP164, RNF214, PCSK7, TAGLN, LOC100652768, SIDT2, MIR3180-4, APOA4, APOC3, APOA1, BUD13, ZPR1, PRKX, MXRA5, LINC01546, SS18, UQCRFS1, OPA1, TMPRSS13, UACA, FXYD6, FXYD2, FXYD6-FXYD2, PSMA8,
NME2, NME1-NME2, NME1, ARSF, LINC01115, STOML1, AQP4-AS1, DSCAML1, LOXL1-AS1, LOXL1, TMEM18, ALKAL2, ACP1, FAM110C, TAF4B, LOC100505835, LINC00906, SH3YL1, KCNB2, GYG2, SPACA5B, SPACA5, GAREM1, LINC00900, AQP4,
CHST9, CSNK1A1P1, CNTN1, IFT46, ARCN1, UTP18, WBP11P1, MIR484, ABCC1, ZNF521, PAFAH1B2, NDE1, GJD2, MIR4510, DPH6-DT, LOC145845, MPZL3, MPZL2, SCN2B, JAML, CD3E, SCN4B, PCAT18, TMPRSS4, MIR1203,
SNX11, IL10RA, MBTD1, MIR152, COPZ2, SLIT2-IT1, CD3D, GNAO1-AS1, MIR302F, LOC283856, MIR181A1HG, MARF1, SIK3, SEC23A, MEIS2, OR4C13, TNNT3, LOC441601, CD3G, UBE4A, ATP5MG, KCTD1, RNF125, LOC646813, SMIM35,
CBX1, NFE2L1, BET1L, MPV17L, CIMAP1A, MIR3935, MIR3942, CPNE2, CETP, NLRC5, CEP20, MIA2, GEMIN2, LOC100288846, TRAPPC6B, PNN, HERPUD1, ANP32AP1, ZNF770, AQR, SLC12A3, KCNQ1DN, KCNQ1OT1, OR4C12, CDIN1,
MRPL23, ACTC1, H19, MIR675, MRPL23-AS1, SYT8, TNNI2, MIR138-2, LOC284395, CTSD, IFITM10, TTC36, TMEM25, LOC100131626, BARHL2, TRAPPC8, SLC25A52, TTR, DSG2, LOC100652770, B4GALT6, KCNQ1, CES5A, FBXO33, DSC1,
COQ9, POLR2C, DOK4, MT1F, MT1B, MT1X, MT1H, MT1G, MT1IP, CCDC102A, KIFC3, ZNF644, CCL17, CIAPIN1, CCL22, CX3CL1, DSG1, NUP93, CD81, TSSC4, TRPM5, CPNE8, LINC00639, CDKN1C, CLEC14A,
MIR4298, FAM99A, FAM47C, LSP1, GOLGA8B, SSTR1, DSC2, HRH4, BMERB1, TPSG1, NLRP6, CACNA1H, PGGHG, IFITM5, MT3, MT4, RIC8A, AMFR, NUDT21, OGFOD1, BBS2, MT2A, MT1L, MT1M, MT1E,
MT1A, MT1DP, MT1JP, CA10, ADGRG5, SPMIP8, IRX3, TPSB2, DUSP8, TPSAB1, TSR3, BAIAP3, GNPTG, UBE2I, TPSD1, KRTAP5-AS1, KRTAP5-4, KRTAP5-1, KRTAP5-2, C1QTNF8, KATNB1, PSME3IP1, SF3B5, IFITM2, USB1,
ZNF319, MMP15, MIR4798, SIGIRR, PKP3, CFAP263, ANO9, PHLDA2, NAP1L4, CARS1, SNORA54, MRGPRG, MRGPRE, MRGPRG-AS1, CFAP20, CACNA1G-AS1, EPN3, MYCBPAP, SPATA20, ACSF2, RSAD1, CHAD, TSPAN32, ASCL2, C11orf21,
OSBPL5, SSTR5-AS1, SSTR5, SLC67A1-AS, SLC67A1, LINC01281, DSG3, LRRC59, DYNLT3, XK, CYBB, FAM99B, IFITM3, IFITM1, SOX8, LMF1, OR52I2, OR52I1, TRIM68, KRTAP5-6, ARL2BP, DSG4, IGF1R, DSC3, RSPRY1,
KRTAP5-5, MIR10A, HOXB4, HOXB5, IMPACT, CRAMP1, HOXB1, SCT, DRD4, CDHR5, HTRA3, SIRT3, B4GALNT4, GNAO1, UNKL, PTDSS2, DRC7, FLJ36777, GRPEL1, TADA2B, LOC100129931, CFAP184, MIR4454, CNGB1, KRTAP5-3,
DUSP21, BRSK2, MAGEB16, TMEM47, OR7E12P, ZNF195, OR52K1, AFAP1-AS1, AFAP1, OR52K2, TBC1D14, SALL1, SLC2A9, MYH11, ART5, PRSS54, SETD6, NDRG4, GINS3, LUC7L3, ANKRD40, ABCC3, SNORA50A, SNORA46, CSNK2A2,
FAM47A, PSAPL1, EME1, MRPL27, PSMD13, SPAG9, OTC, SRPX, CASC16, RNH1, LOC284080, CYLD, MAOB, NOD2, RORA, SH3TC1, WFIKKN2, TOLLIP-DT, LOC574538, MUC2, LOC643802, MUC5B, TOLLIP, SLC38A7, HRAS,
RASSF7, LRRC56, LMNTD2, MIR210, MIR210HG, CEND1, PIDD1, SLC25A22, CD151, RPLP2, POLR2L, CRACR2B, SNORA52, PNPLA2, TSPAN4, GPR78, MIR320C2, CNEP1R1, HEATR3, PLLP, MUC6, CHID1, TRIM21, SLC6A12, AP2A2,
SNX20, HOXB-AS3, HOXB6, HOXB7, HOXB8, MIR196A1, IRX6, HOXB9, IRF7, TMEM80, EPS8L2, LOC171391, TMEM204, GATD1, IRX5, CRNDE, AKTIP, CBLN1, DEAF1, C16orf78, ACOX3, MIR3177, JPT2, CABYR, SHCBP1,
ADGRG3, ADGRG1, TRMT44, UQCC4, RPGRIP1L, CHRNA10, HOXB2, HOXB3, SPATA31A1, GOT2, MIR378D1, CFAP47, FAM47B, CNTN6, LINC00919, LINC02911, FAM234A, ART1, CCDC78, CIAO3, METRN, HAGHL, ANTKMT, ARHGDIG, FUNDC1,
RGS11, NDP, LINC01587, EVC2, CYTL1, MSX1, NSG1, LOC650293, HMX1, LPCAT2, CAPNS2, MMP2, LOC285484, WFS1, XYLT2, JAKMIP1, LOC100133461, STX18, GPR34, GPR82, OR2S2, PRR25, GNG13, MIR662, CHTF18,
RPUSD1, LYAR, TMEM128, ZBTB49, ABLIM2, RPGR, H2AP, NETO2, TOX3, MAOA, PPP1R2C, EVC, TOB1-AS1, TOB1, KMT2A, DPH6, OR51D1, C11orf40, OR51E1, LOC143666, PHRF1, HOXB13, PRAC2, PRAC1, MIR3185,
CNOT1, CPZ, CCIN, NKD1, MRFAP1L1, BLOC1S4, S100P, TALDO1, IFT140, LOC93622, MAN2B2, MRFAP1, MIR4503, MPG, DIPK2B, STX18-AS1, RECK, SLC25A21-AS1, CCDC154, CLCN7, OR52M1, NUP98, DLX3, DLX4, ADRA2C,
FBXL16, PDIA2, PRSS27, DNAJA2, OSBPL1A, SLC6A2, CES1P2, NHLRC4, OR2C1, MTRNR2L4, ZNF174, ZSCAN32, NAA60, ZNF597, C16orf90, MSMP, TRPC2, SPAG8, FAM221B, HINT2, HRCT1, SPAAR, OR13J1, TMEM8B, LOC100132831,
NYX, MIR4274, MSLN, ITGA3, SELENOS, OTOP1, LOC100507472, SNRPA1, FTO, TMEM92, SNORD60, MIR3180-5, RAB26, MIR4516, MID1IP1, PDXDC1, CIMIP2B, ATP8B5P, RUSC2, ATP5MC1, TTLL6, CALCOCO2, TENT4B, NBPF11, NLRC3,
PIGQ, ABCC12, PRR35, N4BP1, MIR3176, CD99, GIP, SNF8, UBE2Z, ZNF423, IGF2BP1, NME4, PGAP6, LOC100134368, AXIN1, MIR5587, DECR2, LINC00235, CAPN15, LAG3, PTMS, GLIPR2, TELO2, CD4, ATN1,
C12orf57, PTPN6, ALDH1A3, MIR200C, MIR141, PHB2, SCARNA12, C1RL-AS1, C1RL, RBP5, C1R, EMG1, LPCAT3, C1S, MIR4741, OR52B4, IFFO1, GAPDH, MRPL51, SCARNA10, NCAPD2, LRRC23, ENO2, PTX4, HAGH,
IGFALS, SPSB3, NUBP2, MYLK3, VPS35, ORC6, EME2, MRPS34, NME3, RHOG, PGAP2, CABLES1, CTAGE1, MAPK8IP3, NTN3, TEDC2, TBC1D24, CFAP99, CRMP1, MIR1225, WFIKKN1, METTL26, MCRIP2, WDR90, PHOSPHO1,
FLJ40194, RHBDL1, RHOT2, JMJD8, WDR24, STUB1, GNGT2, ABI3, B4GALNT2, EFHC2, MIR3178, ATP6V0C, AMDHD2, CEMP1, MIR4686, ABCA17P, CCNF, HDIP1, CREB3, TLN1, TPM2, CA9, GBA2, RGP1, MEFV,
OR1F2P, ZNF200, OR1F1, IFT38, TIGD7, ZNF263, ZNF75A, LINC00921, GPT2, VAMP1, TSSC2, CD27, TAPBPL, CD27-AS1, KIAA0232, PPP2R2C, NPR2, BCOR, USP9X, CASK, MPC1L, MED14, ATP6AP2, CXorf38, DDX3X,
LRRK1, RNF4, PKD1, OR4S1, LRPAP1, PLEKHG6, TNFRSF1A, LUC7L, SGCA, H1-9P, PPP1R9B, COL1A1, SAMD14, CLSTN3, PEX5, MLST8, TESK1, MIR4667, CD72, LANCL3, TRAF7, CASKIN1, SNORA64, SNHG9, SNORA10,
SNORA78, RPS2, MSRB1, RPL3L, NDUFB10, HS3ST6, ZNF598, GFER, NHERF2, NPW, SYNGR3, NTHL1, TBL3, NOXO1, RNF151, GREM2, FAHD1, ABCC11, LINC00254, ADCY7, SLX4, PPP2R3C, FAM177A1, DNASE1, TM2D3,
SLC75A1, NOP14-AS1, NOP14, ADD1, HTT-AS, BRD7, XG, GRK4, MIR3138, EAPP, FAM238C, MRPL28, MIR4687, HNRNPKP3, MEIOB, FANCG, ATOSB, VCP, STOML2, PIGO, RAB11FIP3, LINS1, GNB3, GPR162, P3H3,
TPI1, CDCA3, SPSB2, USP5, ASB7, DSTNP2, RBBP8, TH, IGF2, INS-IGF2, MIR483, INS, IGF2-AS, PRORP, SPTSSA, CACNA1G, ITFG1, PSMA6, FOXA1, MXD4, HAUS3, MIR4800, ZFYVE28, TNIP2, ZSCAN10,
ZNF213, ZNF205-AS1, ZNF205, PRSS21, SRRM2, ELOB, PRSS33, PRSS41, FLYWCH2, ZG16B, PRSS30P, KREMEN2, FLYWCH1, SKAP1, SRRM2-AS1, BRICD5, DNASE1L2, E4F1, ECI1, PGP, INSM2, NFKBIA, MIR129-2, HGFAC, LINC00955,
RAB40C, USP17L30, USP17L21, USP17L28, USP17L22, USP17L20, USP17L5, USP17L29, USP17L26, USP17L27, USP17L24, USP17L25, USP17L19, USP17L17, USP17L15, USP17L13, USP17L12, USP17L11, USP17L10, USP17L18, USP17L9P, USP17L6P, TAC4, FLJ45513, KAT7,
LTBR, SCNN1A, CHSY1, LONP2, PRSS22, FAM86EP, OR4C3, PDK2, RPS7P5, SIT1, PRRG1, CD9, NGFR, SIAH1, LOC100507577, PHB1, MIR548I2, WDR1, MIR1537

Low copy number (482):
CBLN2, SERPINB5, ARL13A, MTIF2, LRRFIP1, FCER1A, NDUFA6, KRT17P5, MIR4320, CPNE3, DAB2IP, FAM66E, CNGB3, OAT, ABRAXAS2, TEX36-AS1, UROS, TEX36, MMP21, LOC283038, FLJ37035, EDRF1, BCCIP, MIR4484, CHST15,
INSYN2A, NKX1-2, CLRN3, NPS, FOXI2, CTAGE7P, MIR4297, MKI67, GLRX3, ZNF511, TUBGCP2, SPRN, ECHS1, MIR3944, CALY, FUOM, PRAP1, SCART1, MIR378C, EEF1AKMT2, EDIL3, FREM3, NDUFA6-DT, GTPBP1, CEP85L,
PARD6G-AS1, DOP1B, LGR4, RAVER2, JAK1, ZRANB1, MIR4296, FAM53B, DHX32, ANKS1A, C1QTNF9B, PCOTH, C1QTNF9, SPATA13-AS1, BNIP3, LINC01164, PPP2R2D, EBF3, C10orf143, LINC02870, PWWP2B, NKX6-2, LINC01168, ADAM8, CALCR,
PTPRE, ADNP2, PARD6G, GALNT16, CPNE7, CEP128, HIVEP2, FIRRE, SPIN1, MIR2276, LINC00327, MIPEP, LRRC27, ADGRA1, BASP1P1, TP53TG3D, SLC14A2, CPXM2, LHPP, SACS, SEMA3D, MECP2, DPYSL4, YES1, PML,
WDR4, SPECC1, ADD2, BCYRN1, ZNF91, MIR3202-1, MIR3202-2, IRAK1, MIR718, L1CAM, MIR202, UTF1, VENTX, KNDC1, PAOX, MGMT, SEMA3A, RPL13, FANK1, SGCG, SNTG1, DNASE1L1, TAFAZZIN, SNORA70, RPL10,
MAGEA1, ZNF275, LOC440896, BGN, TMEM187, MYO5B, FRG2B, SLC6A10P, BCR, H2BW1, PRB2, LINC00273, EDA, SSR4, HCFC1, PDZD4, NAA10, AVPR2, ARHGAP4, RENBP, CELA3B, MIR135B, C10orf90, STK32C, OPN1LW,
ZFP92, PGM5P2, FAM86DP, DUSP9, SLC6A8, PNCK, PLXNB3, SRPK3, IDH3G, BCAP31, ABCD1, GASK1A, PLGRKT, LEMD1, EMD, TREX2, JAKMIP3, CCNQ, MGAT4C, INPP5A, DHRS4L2, ATP6AP1, SLC10A3, GDI1, FAM50A,
PLXNA3, LAGE3, BRCC3, FUNDC2, MTCP1, CMC4, RAB39B, PRKCE, CFAP46, TKTL1, OPN1MW2, TEX28, OPN1MW, TCERG1L, CTAG2, SMIM9, CLIC2, CFAP418-AS1, LAMA2, PKNOX2, G6PD, FAM3A, IKBKG, SNORA36A, MIR664B,
SNORA56, COL26A1, SPATA13, ATP2B3, DKC1, PLD5, MIR767, MIR105-2, MIR105-1, GAB3, F8, GABRQ, MPP1, CDH4, CNTNAP2, HAUS7, FATE1, MAGEA8, VBP1, PTPRM, TGFA, TIMCC, CETN2, MAGEA3, VMA21,
GPR50, MIR4330, CNGA2, MTM1, MTMR1, MIR2114, EOLA2-DT, FOXD4L5, IDS, HMGB3, ZAN, MAGEA4, MIR452, MAGEA12, MAGEA10, EOLA1-DT, EOLA1, EOLA2, UBL4A, MAGEA5P, LOC100533997, CD99L2, CTBP2, AMY2A, PNMA3,
GABRE, CSAG1, PRRG3, PASD1, TMEM185A, MAGEA11, KAT5, RNASEH2C, AP5B1, TSGA10IP, FMR1, FMR1-AS1, PSTPIP2, SLC14A1, DLG2, PAIP2B, MPHOSPH10, C11orf68, SNX32, DRAP1, FMR1NB, CTSW, CCDC85B, FIBP, FOSL1,
EPG5, FIGLA, CLEC4F, SIGLEC15, VAX2, OR7E91P, TEX261, ANKRD53, HAUS1, CD207, DOCK1, PBDC1, IRX1, MUS81, KCNK7, ATP5F1A, ARK2N, SLITRK4, HDHD2, NAGK, ATP6V1B1, PGK1, CYSLTR1, COX7B, MAGT1,
TAF9B, PGAM4, MAGEE1, LINC01019, SPANXB1, CFL1, CFHR3, ELOA3DP, ELOA3BP, ELOA3P, ELOA2, SMIM10L2A, ZNF449, INTS6L, HTATSF1, BRS3, MIR934, MIR4743, ARHGEF6, CD40LG, MAP7D3, FHL1, SNORD61, ADGRG4, TSIX,
XIST, LOC100190986, NPIPB3, MAGEA6, MIR384, MIR1539, SNORD58B, RPL17, SNORD58C, SNORD58A, RPL17-C18orf32, C18orf32, SCYL1, ZNRD2-DT, EHBP1L1, ZNRD2, FAM89B, IER3IP1, LDOC1, SPANXC, RELA, SIPA1, MAGEC3, MIR4489, MIR4690,
UPRT, MAP3K11, MIR548I4, RLIM, FAM226B, FAM226A, PABPC1L2B, NAP1L6P, PABPC1L2A, NAP1L2, UBE2NL, NR5A2, LINC00892, GPR101, MMGT1, SLC9A6, RBMX, ZBTB7C, MAP2K4P1, CHIC1, FTX, MIR545, ZCCHC13, MIR374B, MIR421,
MIR374A, MIR374C, FLNA, MAGEC2, ARK2C, FGF16, ATP7A, ACAA2, SCARNA17, SLC7A5P2, SMAD7, MIR4744, LTBP3, IRX2-DT, MIR891B, MIR888, MIR890, MALAT1, MIR612, FOXD4L3, ZNG1E, MIR891A, PDGFRL, LINC00632, SOX3,
CDR1, PCNX3, MIR509-3, MIR510, MIR509-2, MIR509-1, MIR507, MIR508, MIR506, MIR514B, OVOL1, EFEMP2, SPANXN4, SRPX2, CDX4, ETDB, ZNF75D, SLITRK2, CT45A6, CDC42EP2, JPX, SLC16A2, TSPAN6, POLA2, RTL3,
SMG1P3, NEAT1, IRX2, LIPG, MIR892A, MIR892B, MAJIN, GPHA2, ARL2-SNX15, SNX15, SAC3D1, NAALADL1, ARL2, BATF2, ZNHIT2, TM7SF2, CDCA5, ZFPL1, VPS51, MAGEC1, NEXMIF, NOX1, SYTL4, CSTF2, TENT5D,
PHKA1, PSG9, MIR450A1, MIR503HG, MIR450B, MIR542, MIR424, MIR503, MIR450A2, PLAC1, LINC00629, CT55, SMIM10L2B, SPANXN3, VGLL1, SAGE1, SRD5A1P1, ZIC3, FGF13, COL4A5, TNMD, RIPPLY1, TCEAL3, TCEAL1, TCEAL4,
MORC4, LPAR4, ATRX, NXF4, GPRASP2, MCEE, XKRX

Set: NCIH1651
disease: adenocarcinoma; non-small cell lung cancer (Cell Line Ontology, CLO_0008008)
